GO term: pH-gated monoatomic ion channel activity
Species: Danio rerio
Database: Gene Ontology annotations
Description: Enables the transmembrane transfer of an inorganic ion by a channel that opens in response to a change in proton concentration (pH).
Identifier: GO:0160128
Synonyms: proton-gated ion channel activity
Parent terms: is a ligand-gated monoatomic ion channel activity
Child terms with annotated genes: pH-gated chloride channel activity (1); pH-gated sodium channel activity (2)
Aspect: molecular function
Evidence codes: ISS sequence or structural similarity

Genes annotated directly (3):
- asic1a (acid sensing ion channel subunit 1a): enables, ISS
- asic1c (acid-sensing (proton-gated) ion channel 1c): enables, ISS
- asic1b (acid sensing ion channel subunit 1b): enables, ISS

Further genes annotated to more specific terms (2):
- asic2 (acid sensing ion channel subunit 2)
- pacc1 (proton activated chloride channel 1)
